Relations of Homo sapiens ETV3 in curated interaction databases, through Pathway Commons

ETV3 interacts with ACTL6B (BioGRID) [PMID 33961781]; AIFM1 (IntAct/BioGRID) [PMID 35140242]; ANGPTL7 (BioGRID) [PMID 33961781]; ANTXR1 (BioGRID) [PMID 26186194]; APP (BioGRID) [PMID 21244100, 21832049]; AR (IntAct/BioGRID) [PMID 33640491]; ARID2 (IntAct/BioGRID) [PMID 35140242]; ATAD5 (IntAct/BioGRID) [PMID 35140242]; B4GALT2 (BioGRID) [PMID 33961781]; BAZ1B (IntAct/BioGRID) [PMID 35140242]; BLM (IntAct/BioGRID) [PMID 35140242]; BSCL2 (BioGRID) [PMID 33961781]; C3P1 (IntAct/BioGRID) [PMID 35140242]; C7orf50 (IntAct/BioGRID) [PMID 35140242]; C9orf163 (BioGRID) [PMID 33961781]; CHD7 (IntAct/BioGRID) [PMID 35140242]; CIAO2A (BioGRID) [PMID 33961781]; CIB2 (BioGRID) [PMID 33961781]; CLASRP (BioGRID) [PMID 33961781]; CLEC11A (BioGRID) [PMID 33961781]; COPZ2 (BioGRID) [PMID 33961781]; CRYBB3 (BioGRID) [PMID 33961781]; CSN1S1 (IntAct/BioGRID) [PMID 28514442, 33961781]; CXCR4 (BioGRID) [PMID 33961781]; D2HGDH (BioGRID) [PMID 33961781].
ETV3 interacts with DACH1 (IntAct/BioGRID) [PMID 35140242]; DDX10 (IntAct/BioGRID) [PMID 35140242]; DDX20 (BioGRID/HPRD) [PMID 12007404, 17525531]; DDX24 (IntAct/BioGRID) [PMID 35140242]; DDX27 (IntAct/BioGRID) [PMID 35140242]; DDX31 (IntAct/BioGRID) [PMID 35140242]; DDX52 (IntAct/BioGRID) [PMID 35140242]; DDX56 (IntAct/BioGRID) [PMID 35140242]; DNAI2 (BioGRID) [PMID 33961781]; DPF1 (IntAct/BioGRID) [PMID 35140242]; DTX2 (BioGRID) [PMID 35198878]; DVL2 (BioGRID) [PMID 34299191]; EEF1A2 (BioGRID) [PMID 33961781]; EEF1AKMT3 (BioGRID) [PMID 33961781]; EHMT1 (IntAct/BioGRID) [PMID 35140242]; EHMT2 (IntAct/BioGRID) [PMID 35140242]; EIPR1 (BioGRID) [PMID 26186194]; ELP3 (BioGRID) [PMID 33961781]; EWSR1 (BioGRID) [PMID 24999758]; F12 (BioGRID) [PMID 33961781]; FGF11 (BioGRID) [PMID 28027390]; FSTL4 (BioGRID) [PMID 33961781]; GABPA (IntAct/BioGRID) [PMID 35140242]; GLYR1 (IntAct/BioGRID) [PMID 35140242]; GNL2 (IntAct/BioGRID) [PMID 35140242].
ETV3 interacts with GPR107 (BioGRID) [PMID 33961781]; GPR182 (BioGRID) [PMID 33961781]; GTF3C1 (IntAct/BioGRID) [PMID 35140242]; GTPBP4 (IntAct/BioGRID) [PMID 35140242]; GUSBP5 (BioGRID) [PMID 33961781]; HAL (IntAct/BioGRID) [PMID 35140242]; HHIPL1 (BioGRID) [PMID 33961781]; HMGB1 (IntAct/BioGRID) [PMID 35140242]; HSPB8 (BioGRID) [PMID 33961781]; INF2 (BioGRID) [PMID 33961781]; ITLN1 (BioGRID) [PMID 33961781]; KLHL34 (BioGRID) [PMID 33961781]; KRI1 (IntAct/BioGRID) [PMID 35140242]; KRR1 (IntAct/BioGRID) [PMID 35140242]; L3MBTL2 (IntAct/BioGRID) [PMID 35140242]; LAS1L (IntAct/BioGRID) [PMID 35140242]; MAPK1 (IntAct/BioGRID) [PMID 31980649]; MGA (IntAct/BioGRID) [PMID 35140242]; MGARP (BioGRID) [PMID 33961781]; MLST8 (BioGRID) [PMID 26186194, 33961781]; MRPL11 (IntAct/BioGRID) [PMID 35140242]; MRPS23 (IntAct/BioGRID) [PMID 35140242]; MYC (IntAct/BioGRID) [PMID 21150319]; NAAA (BioGRID) [PMID 33961781]; NFIA (IntAct/BioGRID) [PMID 35140242].
ETV3 interacts with NFIB (IntAct/BioGRID) [PMID 35140242]; NOC3L (IntAct/BioGRID) [PMID 35140242]; NOP14 (IntAct/BioGRID) [PMID 35140242]; NOP53 (IntAct/BioGRID) [PMID 35140242]; NPAS1 (BioGRID) [PMID 33961781]; NR2C1 (IntAct/BioGRID) [PMID 35140242]; NR2C2 (IntAct/BioGRID) [PMID 35140242]; NSD3 (IntAct/BioGRID) [PMID 23455924]; NSUN5P1 (BioGRID) [PMID 33961781]; OLFM4 (IntAct/BioGRID) [PMID 26186194, 28514442, 33961781]; PBRM1 (IntAct/BioGRID) [PMID 35140242]; PCDHB11 (IntAct/BioGRID) [PMID 28514442, 33961781]; PDCD11 (IntAct/BioGRID) [PMID 35140242]; PLEKHG7 (BioGRID) [PMID 33961781]; PPARD (BioGRID) [PMID 33961781]; PROZ (IntAct/BioGRID) [PMID 28514442, 33961781]; PUM3 (IntAct/BioGRID) [PMID 35140242]; PWP1 (IntAct/BioGRID) [PMID 35140242]; RAD21 (IntAct/BioGRID) [PMID 35140242]; RBM28 (IntAct/BioGRID) [PMID 35140242]; RBM34 (IntAct/BioGRID) [PMID 35140242]; RCC2 (IntAct/BioGRID) [PMID 35140242]; RCN2 (IntAct/BioGRID) [PMID 35140242]; REXO4 (IntAct/BioGRID) [PMID 35140242]; RFC1 (IntAct/BioGRID) [PMID 35140242].
ETV3 interacts with RNF113A (BioGRID) [PMID 35819319]; SATB1 (IntAct/BioGRID) [PMID 35140242]; SF3B3 (BioGRID) [PMID 33961781]; SMC1A (IntAct/BioGRID) [PMID 35140242]; SMC3 (IntAct/BioGRID) [PMID 35140242]; SMCHD1 (IntAct/BioGRID) [PMID 35140242]; SOHLH1 (BioGRID) [PMID 33961781]; SOX2 (IntAct/BioGRID) [PMID 23667531]; SRRM2 (IntAct/BioGRID) [PMID 35140242]; SULT1C4 (BioGRID) [PMID 33961781]; SYP (BioGRID) [PMID 33961781]; TAF4 (IntAct/BioGRID) [PMID 35140242]; TBL1Y (BioGRID) [PMID 33961781]; TFPT (BioGRID) [PMID 33961781]; THSD4 (BioGRID) [PMID 33961781]; TMEM106A (BioGRID) [PMID 33961781]; TRAK2 (BioGRID) [PMID 33961781]; TUBB (BioGRID) [PMID 33961781]; UBXN6 (BioGRID) [PMID 33961781]; VIRMA (BioGRID) [PMID 29507755]; VPS72 (IntAct/BioGRID) [PMID 35140242]; XCL1 (IntAct) [PMID 33179750]; XPO1 (BioGRID) [PMID 26673895]; XPOT (IntAct/BioGRID) [PMID 35140242]; ZNF148 (IntAct/BioGRID) [PMID 35140242].
ETV3 interacts with ZNF512 (IntAct/BioGRID) [PMID 35140242]; ZNF644 (IntAct/BioGRID) [PMID 35140242].